Disease: Stomatognathic System Abnormalities
Species: Rattus norvegicus
Database: Rat Genome Database disease ontology annotations
Description: Congenital structural abnormalities of the mouth and jaws, including the dentition.
Identifier: DOID:9006733
Synonyms: stomatognathic system abnormality
Parent terms: is a Stomatognathic Diseases; is a Congenital Abnormalities
Child terms with annotated genes: Mouth Abnormalities (306); Maxillofacial Abnormalities (506); Tooth Abnormalities (193)
Further genes annotated only to more specific terms: 649
Evidence codes: ISO sequence orthology

Genes annotated directly (1):
- Runx2 (RUNX family transcription factor 2): ISO from CTD PMID:20357738
